axon cytoplasm
Homo sapiens, Gene Ontology annotations

Any cytoplasm that is part of a axon.

Identifier: GO:1904115
Synonyms: axoplasm
Parent terms: is a neuron projection cytoplasm; part of axon
Aspect: cellular component
Evidence codes: IDA direct assay; IEA electronic annotation

Genes annotated directly (1):
- ZC3H14 (zinc finger CCCH-type containing 14): located in, IDA PMID:28793261

Genes annotated directly: located in, IEA (60):
ACTR10, AP3B1, AP3B2, AP3D1, AP3M1, AP3M2, AP3S1, AP3S2, ARL8A, ARL8B, ARMC10, ARMCX1, ARMCX2, ARMCX3, ARMCX6, BLOC1S1, BLOC1S2, BLOC1S3, BLOC1S4, BLOC1S5, BLOC1S6, DLG2, DST, DTNBP1, DYNC1H1,
DYNLL1, HAP1, HDAC6, HIF1A, HSBP1, HSPB1, KIF1A, KIF1B, KIF1C, KIF21A, KIF3A, KIF3B, KIF4A, KIF5A, KIF5B, KIF5C, KIFC2, MAP1A, MAPK8IP3, MAPT, MGARP, NEFH, NEFL, NETO1, OPA1,
PAFAH1B1, RAB21, RAB27B, SNAPIN, SOD1, SPAST, SYBU, TMEM108, TRAK1, TRIM46
